Organism: Homo sapiens
Source: miEAA, NPInter mature

microRNAs (1):
hsa-miR-92a-1-5p

microRNA set: BC039061
